# carbon dioxide transmembrane transporter activity

Organism: Canis lupus familiaris
Source: Gene Ontology annotations
Aspect: molecular function
Evidence codes: IBA biological aspect of ancestor; IEA electronic annotation; ISS sequence or structural similarity

Enables the transfer of carbon dioxide (CO2) from one side of a membrane to the other.

Genes annotated directly (4):
- RHBG (Rh family B glycoprotein): enables, ISS; IEA
- RHCG (Rh family C glycoprotein): enables, IEA; ISS
- AQP1 (aquaporin 1): enables, ISS; IBA; IEA
- RHAG (Rh associated glycoprotein): enables, IEA; ISS

Identifier: GO:0035379
Parent terms: is a transmembrane transporter activity
